# increased dendritic spine density

Organism: Rattus norvegicus
Source: Rat Genome Database, Mammalian Phenotype annotations

increase in the number of dendritic spines in a given cross-sectional area of a dendrite

Genes whose perturbation gives this phenotype (1):
- Twf1 (twinfilin actin-binding protein 1): PMID:33963280

Identifier: MP:0020507
Parent terms: is a abnormal dendritic spine density
